maturity-onset diabetes of the young type 1
Homo sapiens, GenCC gene-disease validity submissions

Identifier: MONDO:0007452

Genes (1):
- HNF4A (hepatocyte nuclear factor 4 alpha): definitive (autosomal dominant, Ambry Genetics); strong (autosomal dominant, Genomics England PanelApp); strong (autosomal dominant, Labcorp Genetics (formerly Invitae)) PMID:17407387 PMID:21683639; definitive (autosomal dominant, G2P) PMID:8945471; 1 more
